# Motor Cortex-cross-species cluster-Layer 2-3 Glutamatergic Neuron, Intratelencephalon-Projecting

Organism: Homo sapiens
Source: Enrichr library Azimuth 2023
Set type: marker genes of a cell type
Resource: https://azimuth.hubmapconsortium.org/

Genes (9):
GNAL, CBLN2, DAB1, ENC1, MEIS2, CUX2, NECTIN3, LRRTM4, KIAA1217
